Organism: Homo sapiens
Source: Harmonizome dataset CTD Gene-Chemical Interactions
Set type: chemical
Association: gene-chemical associations by manual literature curation
Measurement: association by literature curation

Genes (67):
- CASP6 (caspase 6)
- CD80 (CD80 molecule)
- CASP9 (caspase 9)
- ADAM17 (ADAM metallopeptidase domain 17)
- MSH2 (mutS homolog 2)
- RAC1 (Rac family small GTPase 1)
- FDPS (farnesyl diphosphate synthase)
- CASP3 (caspase 3)
- FAS (Fas cell surface death receptor)
- TNFRSF11B (TNF receptor superfamily member 11b)
- MMP2 (matrix metallopeptidase 2)
- TP53 (tumor protein p53)
- CCND1 (cyclin D1)
- PECAM1 (platelet and endothelial cell adhesion molecule 1)
- GGPS1 (geranylgeranyl diphosphate synthase 1)
- HMOX2 (heme oxygenase 2)
- IBSP (integrin binding sialoprotein)
- TNF (tumor necrosis factor)
- CTSB (cathepsin B)
- RAD17 (RAD17 checkpoint clamp loader component)
- MKI67 (marker of proliferation Ki-67)
- LMNA (lamin A/C)
- MAPK8 (mitogen-activated protein kinase 8)
- TNFSF11 (TNF superfamily member 11)
- RAP1A (RAP1A, member of RAS oncogene family)
- TGFB1 (transforming growth factor beta 1)
- CCND3 (cyclin D3)
- CENPF (centromere protein F)
- MCM2 (minichromosome maintenance complex component 2)
- BIRC5 (baculoviral IAP repeat containing 5)
- PTHLH (parathyroid hormone like hormone)
- MMP9 (matrix metallopeptidase 9)
- MAPK1 (mitogen-activated protein kinase 1)
- PTK2 (protein tyrosine kinase 2)
- IL2 (interleukin 2)
- IFNG (interferon gamma)
- BAX (BCL2 associated X, apoptosis regulator)
- BAD (BCL2 associated agonist of cell death)
- MAPK3 (mitogen-activated protein kinase 3)
- CD86 (CD86 molecule)
- CCNB1 (cyclin B1)
- CDC42 (cell division cycle 42)
- CASP7 (caspase 7)
- PTGS2 (prostaglandin-endoperoxide synthase 2)
- ICAM1 (intercellular adhesion molecule 1)
- IL6 (interleukin 6)
- CCNE1 (cyclin E1)
- IL10 (interleukin 10)
- PON2 (paraoxonase 2)
- CDK2 (cyclin dependent kinase 2)
- ALPL (alkaline phosphatase, biomineralization associated)
- CASP8 (caspase 8)
- CDKN1A (cyclin dependent kinase inhibitor 1A)
- BCL2 (BCL2 apoptosis regulator)
- CCN1 (cellular communication network factor 1)
- NOS2 (nitric oxide synthase 2)
- CDK4 (cyclin dependent kinase 4)
- COL1A1 (collagen type I alpha 1 chain)
- CDKN1B (cyclin dependent kinase inhibitor 1B)
- FADD (Fas associated via death domain)
- FOS (Fos proto-oncogene, AP-1 transcription factor subunit)
- AKT1 (AKT serine/threonine kinase 1)
- RAF1 (Raf-1 proto-oncogene, serine/threonine kinase)
- HRAS (HRas proto-oncogene, GTPase)
- PARP1 (poly(ADP-ribose) polymerase 1)
- DIABLO (diablo IAP-binding mitochondrial protein)
- RHOA (ras homolog family member A)

Gene set: zoledronic acid
Link: http://ctdbase.org/detail.go?type=chem&acc=C088658
